spondylarthritis
Homo sapiens, Harmonizome dataset GeneRIF Biological Term Annotations

Set type: biological term
Association: gene-biological term associations from literature-supported statements describing functions of genes
Measurement: association by literature curation

Genes (10):
CRP HFE HLA-B IL17A NOD2 RGS1 TNFRSF11A TNFRSF11B TNFSF11 TNFSF8
